Organism: Homo sapiens
Source: Harmonizome dataset HMDB Metabolites of Enzymes
Set type: metabolite
Association: protein-metabolite associations by manual literature curation
Measurement: association by literature curation

Genes (42):
- PLA2G12B (phospholipase A2 group XIIB)
- ATP10A (ATPase phospholipid transporting 10A (putative))
- PISD (phosphatidylserine decarboxylase)
- PLSCR5 (phospholipid scramblase family member 5)
- ATP11B (ATPase phospholipid transporting 11B (putative))
- ATP10D (ATPase phospholipid transporting 10D (putative))
- ATP8B4 (ATPase phospholipid transporting 8B4 (putative))
- ABHD4 (abhydrolase domain containing 4, N-acyl phospholipase B)
- ATP10B (ATPase phospholipid transporting 10B (putative))
- ATP11C (ATPase phospholipid transporting 11C (ATP11C blood group))
- PEBP4 (phosphatidylethanolamine binding protein 4)
- PLSCR3 (phospholipid scramblase 3)
- PLA2G4A (phospholipase A2 group IVA)
- NAPEPLD (N-acyl phosphatidylethanolamine phospholipase D)
- PLD4 (phospholipase D family member 4)
- PLA2G2E (phospholipase A2 group IIE)
- PLSCR4 (phospholipid scramblase 4)
- ATP8A1 (ATPase phospholipid transporting 8A1)
- PLA2G4B (phospholipase A2 group IVB)
- PLSCR1 (phospholipid scramblase 1)
- ATP8B3 (ATPase phospholipid transporting 8B3)
- PEBP1 (phosphatidylethanolamine binding protein 1)
- PLA2G6 (phospholipase A2 group VI)
- PLD1 (phospholipase D1)
- ATP8B2 (ATPase phospholipid transporting 8B2)
- PLD3 (phospholipase D family member 3)
- PEMT (phosphatidylethanolamine N-methyltransferase)
- PLSCR2 (phospholipid scramblase 2)
- PLTP (phospholipid transfer protein)
- PLD2 (phospholipase D2)
- ATP11A (ATPase phospholipid transporting 11A)
- PLA2G10 (phospholipase A2 group X)
- PLA2G2D (phospholipase A2 group IID)
- PLA2G2F (phospholipase A2 group IIF)
- CEPT1 (choline/ethanolamine phosphotransferase 1)
- ATP9A (ATPase phospholipid transporting 9A)
- ATP8A2 (ATPase phospholipid transporting 8A2)
- PLA2G1B (phospholipase A2 group IB)
- SELENOI (selenoprotein I)
- PLA2G3 (phospholipase A2 group III)
- PLA2G5 (phospholipase A2 group V)
- ATP8B1 (ATPase phospholipid transporting 8B1)

Set: PE(20:4(8Z,11Z,14Z,17Z)/18:3(9Z,12Z,15Z))
Link: http://www.hmdb.ca/metabolites/HMDB09425
